Organism: Homo sapiens
Source: Harmonizome dataset Reactome Pathways 2014
Set type: pathway

Genes (9):
CATSPER1, CATSPER2, CATSPER3, CATSPER4, CATSPERB, CATSPERD, CATSPERG, HVCN1, KCNU1

Gene list: Sperm Motility And Taxes
Link: http://www.reactome.org/PathwayBrowser/#/R-HSA-1300642
